Gene list: Tonsil-L1-Naive B
Species: Homo sapiens
Database: Enrichr library Azimuth 2023
Set type: marker genes of a cell type
Resource: https://azimuth.hubmapconsortium.org/

Genes (9):
- COL19A1 (collagen type XIX alpha 1 chain)
- FCER2 (Fc epsilon receptor II)
- HVCN1 (hydrogen voltage gated channel 1)
- IGHD (immunoglobulin heavy constant delta)
- LINC00926 (long independently transcribed non-coding RNA 926)
- LINC02397 (long independently transcribed non-coding RNA 2397)
- RABEP2 (rabaptin, RAB GTPase binding effector protein 2)
- SP100 (SP100 nuclear body protein)
- VAV3-AS1 (VAV3 antisense RNA 1)
